Set: Oligodeoxyribonucleotides
Species: Homo sapiens
Database: Harmonizome dataset CTD Gene-Chemical Interactions
Link: http://ctdbase.org/detail.go?type=chem&acc=D009838
Set type: chemical
Association: gene-chemical associations by manual literature curation
Measurement: association by literature curation

Genes (7):
- IL2 (interleukin 2)
- TNF (tumor necrosis factor)
- NFKB1 (nuclear factor kappa B subunit 1)
- RELA (RELA proto-oncogene, NF-kB subunit)
- IL10 (interleukin 10)
- GSR (glutathione-disulfide reductase)
- IL6 (interleukin 6)
